interleukin-7-mediated signaling pathway
Canis lupus familiaris, Gene Ontology annotations

The series of molecular signals initiated by interleukin-7 binding to its receptor on the surface of a cell, and ending with the regulation of a downstream cellular process, e.g. transcription.

Identifier: GO:0038111
Synonyms: IL-7-mediated signaling pathway; interleukin-7-mediated signalling pathway
Parent terms: is a cytokine-mediated signaling pathway; part of cellular response to interleukin-7
Aspect: biological process
Evidence codes: IBA biological aspect of ancestor; IEA electronic annotation

Genes annotated directly (4):
- IL2RG (interleukin 2 receptor subunit gamma): involved in, IEA
- IL7R (interleukin 7 receptor): involved in, IBA; IEA
- JAK3 (Janus kinase 3): involved in, IEA
- STAT5A (signal transducer and activator of transcription 5A): involved in, IEA
